Organism: Homo sapiens
Source: Harmonizome dataset GO Molecular Function Annotations 2025
Set type: molecular function
Association: gene-molecular function associations from curated gene annotations
Measurement: association by literature curation

Genes (77):
- ACTN2 (actinin alpha 2)
- ADAP2 (ArfGAP with dual PH domains 2)
- ALOX15 (arachidonate 15-lipoxygenase)
- AMER1 (APC membrane recruitment protein 1)
- AMER2 (APC membrane recruitment protein 2)
- AMER3 (APC membrane recruitment protein 3)
- ANXA2 (annexin A2)
- ANXA8L1 (annexin A8 like 1)
- AVIL (advillin)
- CGAS (cyclic GMP-AMP synthase)
- COMMD1 (copper metabolism domain containing 1)
- DEFB4A (defensin beta 4A)
- DNM1 (dynamin 1)
- DNM2 (dynamin 2)
- EXOC1 (exocyst complex component 1)
- FCHO2 (FCH and mu domain containing endocytic adaptor 2)
- FLII (FLII actin remodeling protein)
- FRMPD4 (FERM and PDZ domain containing 4)
- FZD7 (frizzled class receptor 7)
- GRAMD2A (GRAM domain containing 2A)
- GSDMA (gasdermin A)
- GSDMB (gasdermin B)
- GSDMC (gasdermin C)
- GSDMD (gasdermin D)
- GSDME (gasdermin E)
- GSN (gelsolin)
- HIP1 (huntingtin interacting protein 1)
- HIP1R (huntingtin interacting protein 1 related)
- JPH2 (junctophilin 2)
- KCNJ1 (potassium inwardly rectifying channel subfamily J member 1)
- KCNJ2 (potassium inwardly rectifying channel subfamily J member 2)
- KCNJ3 (potassium inwardly rectifying channel subfamily J member 3)
- KCNQ1 (potassium voltage-gated channel subfamily Q member 1)
- KRIT1 (KRIT1 ankyrin repeat containing)
- LDLRAP1 (low density lipoprotein receptor adaptor protein 1)
- MAPKAP1 (MAPK associated protein 1)
- MARK1 (microtubule affinity regulating kinase 1)
- MYO1B (myosin IB)
- MYO1G (myosin IG)
- NCAPG (non-SMC condensin I complex subunit G)
- OBSCN (obscurin, cytoskeletal calmodulin and titin-interacting RhoGEF)
- OSBPL2 (oxysterol binding protein like 2)
- PARD3 (par-3 family cell polarity regulator)
- PFN1 (profilin 1)
- PFN2 (profilin 2)
- PHLDA3 (pleckstrin homology like domain family A member 3)
- PICALM (phosphatidylinositol binding clathrin assembly protein)
- PLA2G4E (phospholipase A2 group IVE)
- PLCB1 (phospholipase C beta 1)
- PLCD1 (phospholipase C delta 1)
- PLCZ1 (phospholipase C zeta 1)
- PLEKHA4 (pleckstrin homology domain containing A4)
- RAB35 (RAB35, member RAS oncogene family)
- RAG2 (recombination activating 2)
- RPH3A (rabphilin 3A)
- SCIN (scinderin)
- SDCBP (syndecan binding protein)
- SDCBP2 (syndecan binding protein 2)
- SESTD1 (SEC14 and spectrin domain containing 1)
- SLC9A1 (solute carrier family 9 member A1)
- SNAP91 (synaptosome associated protein 91)
- SNX18 (sorting nexin 18)
- SNX20 (sorting nexin 20)
- SNX21 (sorting nexin family member 21)
- SVIL (supervillin)
- SYT7 (synaptotagmin 7)
- SYTL2 (synaptotagmin like 2)
- TIRAP (TIR domain containing adaptor protein)
- TRPM3 (transient receptor potential cation channel subfamily M member 3)
- TTPA (alpha tocopherol transfer protein)
- TULP1 (TUB like protein 1)
- TULP3 (TUB like protein 3)
- TWF1 (twinfilin actin binding protein 1)
- TWF2 (twinfilin actin binding protein 2)
- VIL1 (villin 1)
- VILL (villin like)
- WASHC2C (WASH complex subunit 2C)

Gene set: phosphatidylinositol-4,5-bisphosphate binding
Interacting selectively and non-covalently with phosphatidylinositol-4,5-bisphosphate, a derivative of phosphatidylinositol in which the inositol ring is phosphorylated at the 4' and 5' positions. (Gene Ontology, GO_0005546)
Link: http://amigo.geneontology.org/amigo/term/GO:0005546
